Organism: Homo sapiens
Source: miEAA, MNDR precursor

microRNAs (412):
hsa-mir-10b, hsa-mir-602, hsa-mir-500a, hsa-mir-744, hsa-mir-660, hsa-mir-193a, hsa-mir-411, hsa-mir-646, hsa-mir-23a, hsa-mir-338, hsa-mir-33b, hsa-mir-150, hsa-mir-628, hsa-mir-583, hsa-mir-3186, hsa-mir-873, hsa-mir-125a, hsa-mir-381, hsa-mir-640, hsa-mir-144, hsa-mir-663b, hsa-mir-299, hsa-mir-181c, hsa-mir-569, hsa-mir-502,
hsa-mir-621, hsa-mir-301a, hsa-mir-383, hsa-mir-422a, hsa-mir-320a, hsa-mir-1293, hsa-mir-874, hsa-mir-708, hsa-mir-210, hsa-mir-574, hsa-mir-635, hsa-mir-134, hsa-mir-378g, hsa-mir-372, hsa-mir-424, hsa-mir-137, hsa-mir-557, hsa-mir-423, hsa-mir-1258, hsa-mir-206, hsa-mir-136, hsa-mir-944, hsa-mir-195, hsa-mir-519d, hsa-mir-346,
hsa-mir-933, hsa-mir-148b, hsa-mir-567, hsa-mir-630, hsa-mir-373, hsa-mir-18b, hsa-mir-3151, hsa-mir-629, hsa-mir-488, hsa-mir-632, hsa-mir-107, hsa-mir-1247, hsa-mir-330, hsa-mir-517c, hsa-mir-1229, hsa-mir-1323, hsa-mir-149, hsa-mir-589, hsa-mir-484, hsa-mir-584, hsa-mir-99a, hsa-mir-146a, hsa-mir-221, hsa-mir-1266, hsa-mir-302f,
hsa-mir-483, hsa-mir-505, hsa-mir-326, hsa-mir-298, hsa-mir-224, hsa-mir-582, hsa-mir-325, hsa-mir-21, hsa-mir-561, hsa-mir-22, hsa-mir-1271, hsa-mir-130a, hsa-mir-489, hsa-mir-617, hsa-mir-922, hsa-mir-410, hsa-mir-99b, hsa-mir-146b, hsa-mir-1246, hsa-mir-1245b, hsa-mir-339, hsa-mir-361, hsa-mir-572, hsa-mir-369, hsa-mir-296,
hsa-mir-191, hsa-mir-376c, hsa-mir-1296, hsa-mir-196a-2, hsa-mir-605, hsa-mir-376b, hsa-mir-520a, hsa-mir-564, hsa-mir-378i, hsa-mir-140, hsa-mir-100, hsa-mir-499b, hsa-mir-154, hsa-mir-181d, hsa-mir-942, hsa-mir-106a, hsa-mir-517a, hsa-mir-1287, hsa-mir-374b, hsa-mir-199b, hsa-mir-216b, hsa-mir-1236, hsa-mir-451a, hsa-mir-96, hsa-mir-593,
hsa-mir-519c, hsa-mir-215, hsa-mir-323a, hsa-mir-487a, hsa-let-7a-2, hsa-mir-648, hsa-mir-34a, hsa-mir-342, hsa-mir-526b, hsa-mir-650, hsa-mir-592, hsa-mir-425, hsa-mir-513b, hsa-mir-1303, hsa-mir-29c, hsa-mir-31, hsa-mir-324, hsa-mir-4306, hsa-mir-345, hsa-mir-548c, hsa-mir-652, hsa-mir-612, hsa-mir-10a, hsa-mir-769, hsa-mir-203a,
hsa-mir-659, hsa-mir-520f, hsa-mir-122, hsa-mir-1286, hsa-mir-539, hsa-mir-495, hsa-mir-3148, hsa-mir-601, hsa-mir-511, hsa-mir-375, hsa-let-7g, hsa-mir-148a, hsa-mir-188, hsa-mir-1231, hsa-mir-23b, hsa-mir-935, hsa-mir-520e, hsa-mir-527, hsa-mir-767, hsa-mir-302c, hsa-mir-301b, hsa-mir-885, hsa-mir-2110, hsa-mir-518f, hsa-mir-378h,
hsa-mir-610, hsa-mir-331, hsa-mir-152, hsa-mir-1297, hsa-mir-182, hsa-mir-711, hsa-let-7a-3, hsa-mir-297, hsa-mir-1256, hsa-mir-599, hsa-mir-532, hsa-mir-202, hsa-mir-545, hsa-mir-614, hsa-mir-661, hsa-mir-1202, hsa-mir-1228, hsa-mir-15b, hsa-mir-362, hsa-mir-600, hsa-mir-196a-1, hsa-mir-449c, hsa-mir-433, hsa-mir-608, hsa-mir-363,
hsa-mir-384, hsa-mir-760, hsa-mir-127, hsa-mir-371a, hsa-mir-431, hsa-mir-142, hsa-mir-29a, hsa-mir-367, hsa-mir-340, hsa-mir-93, hsa-mir-1290, hsa-mir-365b, hsa-mir-663a, hsa-mir-196b, hsa-mir-27a, hsa-mir-33a, hsa-mir-636, hsa-mir-642b, hsa-mir-25, hsa-mir-192, hsa-mir-493, hsa-mir-302b, hsa-mir-30e, hsa-mir-208b, hsa-mir-183,
hsa-mir-370, hsa-mir-147b, hsa-mir-595, hsa-mir-603, hsa-mir-503, hsa-mir-938, hsa-mir-551a, hsa-mir-151a, hsa-mir-27b, hsa-mir-378c, hsa-mir-132, hsa-mir-498, hsa-mir-544a, hsa-mir-92b, hsa-mir-212, hsa-mir-577, hsa-mir-633, hsa-mir-497, hsa-mir-575, hsa-mir-34b, hsa-mir-520c, hsa-mir-765, hsa-mir-223, hsa-mir-211, hsa-mir-186,
hsa-mir-570, hsa-mir-510, hsa-mir-15a, hsa-mir-450b, hsa-mir-487b, hsa-mir-671, hsa-mir-449a, hsa-mir-377, hsa-mir-2861, hsa-mir-1249, hsa-mir-486-1, hsa-mir-432, hsa-mir-34c, hsa-mir-135b, hsa-mir-323b, hsa-mir-208a, hsa-mir-519b, hsa-mir-520d, hsa-mir-655, hsa-mir-451b, hsa-mir-647, hsa-mir-378b, hsa-mir-17, hsa-mir-758, hsa-mir-522,
hsa-mir-222, hsa-mir-1305, hsa-mir-1301, hsa-mir-378f, hsa-mir-26b, hsa-mir-147a, hsa-mir-378a, hsa-mir-151b, hsa-mir-1181, hsa-mir-490, hsa-mir-622, hsa-mir-204, hsa-mir-491, hsa-mir-525, hsa-mir-382, hsa-mir-499a, hsa-mir-194-1, hsa-mir-638, hsa-mir-1234, hsa-mir-19a, hsa-mir-337, hsa-mir-335, hsa-mir-106b, hsa-mir-642a, hsa-mir-625,
hsa-mir-571, hsa-mir-523, hsa-mir-190b, hsa-mir-1207, hsa-mir-421, hsa-mir-598, hsa-mir-455, hsa-mir-3940, hsa-mir-1183, hsa-mir-449b, hsa-mir-504, hsa-mir-1260a, hsa-mir-205, hsa-let-7i, hsa-mir-624, hsa-mir-379, hsa-mir-1915, hsa-mir-32, hsa-mir-2355, hsa-mir-1245a, hsa-mir-658, hsa-mir-766, hsa-mir-4257, hsa-mir-520g, hsa-mir-217,
hsa-mir-657, hsa-mir-518e, hsa-mir-302d, hsa-let-7a-1, hsa-mir-98, hsa-mir-518b, hsa-mir-1469, hsa-mir-214, hsa-mir-619, hsa-mir-1224, hsa-mir-184, hsa-mir-1273c, hsa-mir-30b, hsa-mir-30a, hsa-mir-95, hsa-mir-590, hsa-mir-519e, hsa-mir-3163, hsa-mir-520h, hsa-mir-320e, hsa-mir-409, hsa-mir-216a, hsa-mir-718, hsa-mir-641, hsa-mir-139,
hsa-mir-596, hsa-mir-454, hsa-mir-452, hsa-mir-1471, hsa-mir-507, hsa-mir-190a, hsa-mir-1322, hsa-mir-328, hsa-mir-185, hsa-mir-448, hsa-mir-524, hsa-mir-378e, hsa-mir-197, hsa-mir-662, hsa-mir-300, hsa-mir-1827, hsa-mir-3196, hsa-mir-508, hsa-mir-500b, hsa-mir-302e, hsa-mir-544b, hsa-mir-365a, hsa-mir-518c, hsa-mir-506, hsa-mir-654,
hsa-mir-1227, hsa-mir-187, hsa-mir-485, hsa-mir-520b, hsa-mir-145, hsa-mir-1179, hsa-mir-1275, hsa-mir-1909, hsa-mir-668, hsa-mir-675, hsa-mir-548b, hsa-mir-126, hsa-mir-501, hsa-mir-1299, hsa-mir-28, hsa-mir-492, hsa-mir-193b, hsa-mir-198, hsa-mir-20b, hsa-mir-611, hsa-mir-591, hsa-mir-513c, hsa-mir-302a, hsa-mir-627, hsa-mir-155,
hsa-mir-637, hsa-mir-374a, hsa-mir-616, hsa-mir-20a, hsa-mir-542, hsa-mir-130b, hsa-mir-1180, hsa-mir-552, hsa-mir-18a, hsa-mir-494, hsa-mir-30d, hsa-mir-615

microRNA set: Barrett esophagus
